Transcription factor: Ep300 (E1A binding protein p300)
Species: Mus musculus
Database: TransmiR v3, ChIP-seq

Level 1: binding at a predicted promoter (310):
mmu-let-7k mmu-mir-101c mmu-mir-10a mmu-mir-1191b mmu-mir-1193 mmu-mir-1195 mmu-mir-12178 mmu-mir-12180 mmu-mir-12181 mmu-mir-12182 mmu-mir-12185 mmu-mir-12186 mmu-mir-12187 mmu-mir-12188 mmu-mir-12189 mmu-mir-12191 mmu-mir-12192 mmu-mir-12193 mmu-mir-12194 mmu-mir-12195 mmu-mir-12196 mmu-mir-12197 mmu-mir-12198 mmu-mir-122 mmu-mir-12201
mmu-mir-12202 mmu-mir-12205 mmu-mir-12206 mmu-mir-122b mmu-mir-1231 mmu-mir-124-2 mmu-mir-124-3 mmu-mir-125b-1 mmu-mir-1271 mmu-mir-128-2 mmu-mir-129-1 mmu-mir-129-2 mmu-mir-129b mmu-mir-130a mmu-mir-130b mmu-mir-130c mmu-mir-135a-1 mmu-mir-135b mmu-mir-138-2 mmu-mir-141 mmu-mir-142b mmu-mir-144 mmu-mir-153 mmu-mir-181c mmu-mir-181d
mmu-mir-182 mmu-mir-183 mmu-mir-185 mmu-mir-187 mmu-mir-1895 mmu-mir-1897 mmu-mir-1901 mmu-mir-1903 mmu-mir-1905 mmu-mir-192 mmu-mir-1928 mmu-mir-1932 mmu-mir-194-2 mmu-mir-1941 mmu-mir-1942 mmu-mir-1945 mmu-mir-1946b mmu-mir-1952 mmu-mir-1954 mmu-mir-1963 mmu-mir-1968 mmu-mir-196a-2 mmu-mir-196b mmu-mir-1970b mmu-mir-1970c
mmu-mir-200a mmu-mir-200b mmu-mir-200c mmu-mir-202 mmu-mir-203 mmu-mir-204 mmu-mir-208a mmu-mir-219a-1 mmu-mir-21c mmu-mir-221 mmu-mir-222 mmu-mir-2861 mmu-mir-290b mmu-mir-292b mmu-mir-299b mmu-mir-300 mmu-mir-301b mmu-mir-3058 mmu-mir-3059 mmu-mir-3063 mmu-mir-3065 mmu-mir-3073b mmu-mir-3074-1 mmu-mir-3074-2 mmu-mir-3079
mmu-mir-3080 mmu-mir-3081 mmu-mir-3083b mmu-mir-3086 mmu-mir-3089 mmu-mir-3093 mmu-mir-3097 mmu-mir-3100 mmu-mir-3102 mmu-mir-3104 mmu-mir-3105 mmu-mir-322 mmu-mir-328 mmu-mir-330 mmu-mir-337 mmu-mir-338 mmu-mir-344i mmu-mir-3473c mmu-mir-34a mmu-mir-34b mmu-mir-34c mmu-mir-351 mmu-mir-3547 mmu-mir-374c mmu-mir-376a
mmu-mir-376b mmu-mir-376c mmu-mir-378a mmu-mir-378c mmu-mir-378d mmu-mir-383 mmu-mir-3960 mmu-mir-3962 mmu-mir-3965 mmu-mir-3968 mmu-mir-429 mmu-mir-449a mmu-mir-449b mmu-mir-449c mmu-mir-451a mmu-mir-466j mmu-mir-466k mmu-mir-467h mmu-mir-484 mmu-mir-494 mmu-mir-495 mmu-mir-496b mmu-mir-497b mmu-mir-499 mmu-mir-503
mmu-mir-504 mmu-mir-5104b mmu-mir-5112 mmu-mir-5119 mmu-mir-5126 mmu-mir-5128 mmu-mir-5129 mmu-mir-5135 mmu-mir-5136 mmu-mir-540 mmu-mir-543 mmu-mir-5615-1 mmu-mir-5620 mmu-mir-5625 mmu-mir-5626 mmu-mir-5627 mmu-mir-5709 mmu-mir-592 mmu-mir-599 mmu-mir-615 mmu-mir-6236 mmu-mir-6239 mmu-mir-6240 mmu-mir-6244 mmu-mir-6343
mmu-mir-6346 mmu-mir-6347 mmu-mir-6348 mmu-mir-6349 mmu-mir-6361 mmu-mir-6362 mmu-mir-6365 mmu-mir-6366 mmu-mir-6367 mmu-mir-6374 mmu-mir-6376 mmu-mir-6379 mmu-mir-6380 mmu-mir-6385 mmu-mir-6386 mmu-mir-6390 mmu-mir-6394 mmu-mir-6397 mmu-mir-6398 mmu-mir-6399 mmu-mir-6401 mmu-mir-6406 mmu-mir-6410 mmu-mir-6412 mmu-mir-6413
mmu-mir-6415 mmu-mir-6416 mmu-mir-6417 mmu-mir-6481 mmu-mir-654 mmu-mir-6546 mmu-mir-665 mmu-mir-666 mmu-mir-667 mmu-mir-670 mmu-mir-6715 mmu-mir-674 mmu-mir-676 mmu-mir-679 mmu-mir-680-1 mmu-mir-683-1 mmu-mir-684-2 mmu-mir-688 mmu-mir-6896 mmu-mir-6906 mmu-mir-6917 mmu-mir-692-2 mmu-mir-6923 mmu-mir-6924 mmu-mir-6926
mmu-mir-6927 mmu-mir-6929 mmu-mir-6934 mmu-mir-6939 mmu-mir-6940 mmu-mir-695 mmu-mir-6953 mmu-mir-6969 mmu-mir-6972 mmu-mir-6973b mmu-mir-6981 mmu-mir-6982 mmu-mir-6995 mmu-mir-7001 mmu-mir-7004 mmu-mir-7006 mmu-mir-7011 mmu-mir-7012 mmu-mir-7025 mmu-mir-7035 mmu-mir-7040 mmu-mir-7043 mmu-mir-7044 mmu-mir-7047 mmu-mir-705
mmu-mir-7055 mmu-mir-7059 mmu-mir-7062 mmu-mir-7066 mmu-mir-7072 mmu-mir-7076 mmu-mir-708 mmu-mir-7080 mmu-mir-7085 mmu-mir-7091 mmu-mir-7094-1 mmu-mir-7094-2 mmu-mir-711 mmu-mir-718 mmu-mir-7211 mmu-mir-7215 mmu-mir-7216 mmu-mir-7220 mmu-mir-7223 mmu-mir-7226 mmu-mir-7227 mmu-mir-7229 mmu-mir-7233 mmu-mir-7239 mmu-mir-7240
mmu-mir-760 mmu-mir-762 mmu-mir-7654 mmu-mir-7656 mmu-mir-7658 mmu-mir-7659 mmu-mir-7671 mmu-mir-7673 mmu-mir-7678 mmu-mir-7679 mmu-mir-7681 mmu-mir-7685 mmu-mir-7686 mmu-mir-7688 mmu-mir-7689 mmu-mir-7b mmu-mir-802 mmu-mir-804 mmu-mir-8091 mmu-mir-8096 mmu-mir-8099-1 mmu-mir-8105 mmu-mir-8109 mmu-mir-8110 mmu-mir-8111
mmu-mir-8113 mmu-mir-8116 mmu-mir-8120 mmu-mir-875 mmu-mir-9-1 mmu-mir-9-2 mmu-mir-9-3 mmu-mir-935 mmu-mir-96 mmu-mir-9b-2

Level 2: binding at a promoter supported by high-throughput data (539):
mmu-let-7a-1, mmu-let-7a-2, mmu-let-7b, mmu-let-7c-1, mmu-let-7c-2, mmu-let-7d, mmu-let-7e, mmu-let-7f-1, mmu-let-7f-2, mmu-let-7g, mmu-let-7i, mmu-mir-100, mmu-mir-101a, mmu-mir-101b, mmu-mir-103-1, mmu-mir-103-2, mmu-mir-106a, mmu-mir-106b, mmu-mir-107, mmu-mir-1190, mmu-mir-1191a, mmu-mir-1192, mmu-mir-1198, mmu-mir-1199, mmu-mir-1249,
mmu-mir-125a, mmu-mir-125b-2, mmu-mir-126a, mmu-mir-128-1, mmu-mir-1291, mmu-mir-1306, mmu-mir-132, mmu-mir-133a-1, mmu-mir-133a-2, mmu-mir-139, mmu-mir-140, mmu-mir-142a, mmu-mir-143, mmu-mir-145a, mmu-mir-146a, mmu-mir-146b, mmu-mir-147, mmu-mir-148b, mmu-mir-150, mmu-mir-151, mmu-mir-155, mmu-mir-15a, mmu-mir-15b, mmu-mir-16-1, mmu-mir-16-2,
mmu-mir-1668, mmu-mir-17, mmu-mir-181a-1, mmu-mir-181b-1, mmu-mir-1839, mmu-mir-1843a, mmu-mir-1843b, mmu-mir-186, mmu-mir-188, mmu-mir-1892, mmu-mir-1893, mmu-mir-1894, mmu-mir-1898, mmu-mir-18a, mmu-mir-18b, mmu-mir-1902, mmu-mir-1907, mmu-mir-191, mmu-mir-1927, mmu-mir-1929, mmu-mir-1930, mmu-mir-1931, mmu-mir-1933, mmu-mir-1934, mmu-mir-1936,
mmu-mir-1938, mmu-mir-193a, mmu-mir-1943, mmu-mir-1947, mmu-mir-1948, mmu-mir-1949, mmu-mir-1950, mmu-mir-1951, mmu-mir-1955, mmu-mir-1956, mmu-mir-1957a, mmu-mir-1958, mmu-mir-195a, mmu-mir-1960, mmu-mir-1962, mmu-mir-1964, mmu-mir-1966, mmu-mir-1967, mmu-mir-1981, mmu-mir-1982, mmu-mir-1983, mmu-mir-199a-1, mmu-mir-199a-2, mmu-mir-199b, mmu-mir-19a,
mmu-mir-19b-1, mmu-mir-19b-2, mmu-mir-1a-1, mmu-mir-1a-2, mmu-mir-1b, mmu-mir-207, mmu-mir-20a, mmu-mir-20b, mmu-mir-210, mmu-mir-211, mmu-mir-212, mmu-mir-2139, mmu-mir-214, mmu-mir-219b, mmu-mir-219c, mmu-mir-21a, mmu-mir-22, mmu-mir-223, mmu-mir-23a, mmu-mir-23b, mmu-mir-24-1, mmu-mir-24-2, mmu-mir-25, mmu-mir-26a-2, mmu-mir-26b,
mmu-mir-27a, mmu-mir-27b, mmu-mir-28a, mmu-mir-290a, mmu-mir-291a, mmu-mir-291b, mmu-mir-292a, mmu-mir-293, mmu-mir-294, mmu-mir-295, mmu-mir-29a, mmu-mir-29b-1, mmu-mir-29b-2, mmu-mir-29c, mmu-mir-301a, mmu-mir-302a, mmu-mir-302b, mmu-mir-302c, mmu-mir-302d, mmu-mir-3057, mmu-mir-3060, mmu-mir-3061, mmu-mir-3062, mmu-mir-3064, mmu-mir-3066,
mmu-mir-3068, mmu-mir-3069, mmu-mir-3075, mmu-mir-3076, mmu-mir-3077, mmu-mir-3082, mmu-mir-3084-1, mmu-mir-3084-2, mmu-mir-3087, mmu-mir-3088, mmu-mir-3091, mmu-mir-3092, mmu-mir-3094, mmu-mir-3095, mmu-mir-3098, mmu-mir-30a, mmu-mir-30c-1, mmu-mir-30c-2, mmu-mir-30d, mmu-mir-30e, mmu-mir-31, mmu-mir-3101, mmu-mir-3103, mmu-mir-3106, mmu-mir-3108,
mmu-mir-3109, mmu-mir-3112, mmu-mir-3113, mmu-mir-3154, mmu-mir-32, mmu-mir-320, mmu-mir-324, mmu-mir-326, mmu-mir-33, mmu-mir-331, mmu-mir-335, mmu-mir-339, mmu-mir-340, mmu-mir-342, mmu-mir-343, mmu-mir-344-1, mmu-mir-344-2, mmu-mir-344b, mmu-mir-344c, mmu-mir-344d-1, mmu-mir-344d-2, mmu-mir-344d-3, mmu-mir-344e, mmu-mir-344g, mmu-mir-344h-1,
mmu-mir-344h-2, mmu-mir-345, mmu-mir-3473d, mmu-mir-3473e, mmu-mir-3473f, mmu-mir-3473g, mmu-mir-350, mmu-mir-3535, mmu-mir-3569, mmu-mir-3572, mmu-mir-361, mmu-mir-3618, mmu-mir-362, mmu-mir-3620, mmu-mir-363, mmu-mir-367, mmu-mir-375, mmu-mir-3967, mmu-mir-3971, mmu-mir-423, mmu-mir-425, mmu-mir-466q, mmu-mir-486a, mmu-mir-486b, mmu-mir-491,
mmu-mir-497a, mmu-mir-500, mmu-mir-501, mmu-mir-5046, mmu-mir-5098, mmu-mir-5100, mmu-mir-5101, mmu-mir-5103, mmu-mir-5104, mmu-mir-5106, mmu-mir-5107, mmu-mir-511, mmu-mir-5113, mmu-mir-5114, mmu-mir-5116, mmu-mir-5121, mmu-mir-5122, mmu-mir-5123, mmu-mir-5124a, mmu-mir-5125, mmu-mir-5130, mmu-mir-5131, mmu-mir-5132, mmu-mir-5133, mmu-mir-5134,
mmu-mir-532, mmu-mir-546, mmu-mir-5615-2, mmu-mir-5616, mmu-mir-5617, mmu-mir-5618, mmu-mir-5619, mmu-mir-5621, mmu-mir-5622, mmu-mir-5623, mmu-mir-5624, mmu-mir-568, mmu-mir-5710, mmu-mir-574, mmu-mir-598, mmu-mir-6238, mmu-mir-6241, mmu-mir-6345, mmu-mir-6353, mmu-mir-6359, mmu-mir-6371, mmu-mir-6387, mmu-mir-6391, mmu-mir-6392, mmu-mir-6400,
mmu-mir-6402, mmu-mir-6407, mmu-mir-6409, mmu-mir-6418, mmu-mir-6516, mmu-mir-652, mmu-mir-6537, mmu-mir-6538, mmu-mir-6539, mmu-mir-6541, mmu-mir-664, mmu-mir-671, mmu-mir-6769b, mmu-mir-677, mmu-mir-678, mmu-mir-686, mmu-mir-687, mmu-mir-6897, mmu-mir-6898, mmu-mir-6899, mmu-mir-6900, mmu-mir-6902, mmu-mir-6903, mmu-mir-6904, mmu-mir-6905,
mmu-mir-6907, mmu-mir-6908, mmu-mir-6909, mmu-mir-6910, mmu-mir-6911, mmu-mir-6912, mmu-mir-6913, mmu-mir-6914, mmu-mir-6915, mmu-mir-6916, mmu-mir-6918, mmu-mir-6919, mmu-mir-692-1, mmu-mir-6920, mmu-mir-6921, mmu-mir-6922, mmu-mir-6925, mmu-mir-6928, mmu-mir-693, mmu-mir-6930, mmu-mir-6931, mmu-mir-6932, mmu-mir-6933, mmu-mir-6935, mmu-mir-6936,
mmu-mir-6937, mmu-mir-6938, mmu-mir-6942, mmu-mir-6943, mmu-mir-6945, mmu-mir-6946, mmu-mir-6947, mmu-mir-6948, mmu-mir-6949, mmu-mir-6951, mmu-mir-6952, mmu-mir-6954, mmu-mir-6955, mmu-mir-6956, mmu-mir-6957, mmu-mir-6958, mmu-mir-6959, mmu-mir-6960, mmu-mir-6961, mmu-mir-6962, mmu-mir-6963, mmu-mir-6964, mmu-mir-6965, mmu-mir-6966, mmu-mir-6967-1,
mmu-mir-6967-2, mmu-mir-6968, mmu-mir-697, mmu-mir-6970, mmu-mir-6971, mmu-mir-6973a, mmu-mir-6974, mmu-mir-6975, mmu-mir-6976, mmu-mir-6977, mmu-mir-6978, mmu-mir-6979, mmu-mir-698, mmu-mir-6980, mmu-mir-6983, mmu-mir-6984, mmu-mir-6985, mmu-mir-6986, mmu-mir-6987, mmu-mir-6988, mmu-mir-6989, mmu-mir-6990, mmu-mir-6992, mmu-mir-6993, mmu-mir-6994,
mmu-mir-6996, mmu-mir-6997, mmu-mir-6998, mmu-mir-6999, mmu-mir-700, mmu-mir-7000, mmu-mir-7002, mmu-mir-7003, mmu-mir-7005, mmu-mir-7007, mmu-mir-7008, mmu-mir-7009, mmu-mir-701, mmu-mir-7013, mmu-mir-7014, mmu-mir-7015, mmu-mir-7016, mmu-mir-7017, mmu-mir-7019, mmu-mir-702, mmu-mir-7020, mmu-mir-7021, mmu-mir-7022, mmu-mir-7023, mmu-mir-7024,
mmu-mir-7026, mmu-mir-7027, mmu-mir-7028, mmu-mir-7029, mmu-mir-7030, mmu-mir-7031, mmu-mir-7032, mmu-mir-7033, mmu-mir-7034, mmu-mir-7036a, mmu-mir-7036b, mmu-mir-7037, mmu-mir-7038, mmu-mir-7039, mmu-mir-704, mmu-mir-7041, mmu-mir-7042, mmu-mir-7045, mmu-mir-7046, mmu-mir-7048, mmu-mir-7049, mmu-mir-7050, mmu-mir-7051, mmu-mir-7052, mmu-mir-7053,
mmu-mir-7054, mmu-mir-7057, mmu-mir-7058, mmu-mir-706, mmu-mir-7060, mmu-mir-7061, mmu-mir-7063, mmu-mir-7064, mmu-mir-7065, mmu-mir-7067, mmu-mir-7068, mmu-mir-7069, mmu-mir-707, mmu-mir-7070, mmu-mir-7071, mmu-mir-7073, mmu-mir-7074, mmu-mir-7075, mmu-mir-7077, mmu-mir-7078, mmu-mir-7079, mmu-mir-7081, mmu-mir-7082, mmu-mir-7083, mmu-mir-7084,
mmu-mir-7086, mmu-mir-7087, mmu-mir-7088, mmu-mir-7089, mmu-mir-709, mmu-mir-7090, mmu-mir-7092, mmu-mir-7115, mmu-mir-7116, mmu-mir-7117, mmu-mir-7118, mmu-mir-7119, mmu-mir-719, mmu-mir-721, mmu-mir-7212, mmu-mir-7213, mmu-mir-7214, mmu-mir-7219, mmu-mir-7225, mmu-mir-7231, mmu-mir-7235, mmu-mir-7236, mmu-mir-7237, mmu-mir-7238, mmu-mir-7243,
mmu-mir-744, mmu-mir-761, mmu-mir-7646, mmu-mir-7647, mmu-mir-7648, mmu-mir-7649, mmu-mir-7650, mmu-mir-7651, mmu-mir-7652, mmu-mir-7653, mmu-mir-7655, mmu-mir-7657, mmu-mir-7661, mmu-mir-7662, mmu-mir-7663, mmu-mir-7665, mmu-mir-7666, mmu-mir-7667, mmu-mir-7668, mmu-mir-7669, mmu-mir-7670, mmu-mir-7672, mmu-mir-7674, mmu-mir-7675, mmu-mir-7676-1,
mmu-mir-7676-2, mmu-mir-7677, mmu-mir-7682, mmu-mir-7683, mmu-mir-7687, mmu-mir-7a-1, mmu-mir-8090, mmu-mir-8092, mmu-mir-8093, mmu-mir-8094, mmu-mir-8095, mmu-mir-8097, mmu-mir-8098, mmu-mir-8100, mmu-mir-8101, mmu-mir-8102, mmu-mir-8103, mmu-mir-8104, mmu-mir-8106, mmu-mir-8107, mmu-mir-8108, mmu-mir-8112, mmu-mir-8114, mmu-mir-8115, mmu-mir-8118,
mmu-mir-8119, mmu-mir-872, mmu-mir-874, mmu-mir-877, mmu-mir-879, mmu-mir-92a-1, mmu-mir-92a-2, mmu-mir-92b, mmu-mir-93, mmu-mir-9768, mmu-mir-9769, mmu-mir-98, mmu-mir-99a, mmu-mir-99b
